neuron development
Bos taurus, Gene Ontology annotations

The process whose specific outcome is the progression of a neuron over time, from initial commitment of the cell to a specific fate, to the fully functional differentiated cell.

Identifier: GO:0048666
Parent terms: is a cell development; part of neuron differentiation
Child terms with annotated genes: noradrenergic neuron development (3); neuron recognition (22); central nervous system neuron development (26); neuron projection development (311); neuromast hair cell development (2); photoreceptor cell development (14); neuron maturation (18); cell morphogenesis involved in neuron differentiation (178); peripheral nervous system neuron development (2); inner ear receptor cell development (13)
Aspect: biological process
Further genes annotated only to more specific terms: 352
Evidence codes: IBA biological aspect of ancestor; IEA electronic annotation; ISS sequence or structural similarity

Genes annotated directly (4):
- MEF2C (myocyte enhancer factor 2C): involved in, ISS
- MEST (mesoderm specific transcript): involved in, ISS
- TDP2 (tyrosyl-DNA phosphodiesterase 2): involved in, ISS; IEA
- UGDH (UDP-glucose 6-dehydrogenase): involved in, ISS; IEA

Genes annotated directly: involved in, IEA (9):
ASCL1 ATAT1 ISL2 KDM1A MYO7A MYT1L PACSIN1 TENM4 THOC2

Genes annotated directly: involved in, IBA (15):
- ALX3 (ALX homeobox 3)
- ALX4 (ALX homeobox 4)
- ARX (aristaless related homeobox)
- ATP8A2 (ATPase, aminophospholipid transporter, class I, type 8A, member 2)
- DRGX (dorsal root ganglia homeobox)
- ESX1 (ESX homeobox 1)
- ISX (intestine specific homeobox)
- LINGO1 (leucine rich repeat and Ig domain containing 1)
- LOC536660 (phospholipid-transporting ATPase IB-like)
- PBX1 (PBX homeobox 1)
- PBX3 (PBX homeobox 3)
- PBX4 (PBX homeobox 4)
- PHOX2A (paired like homeobox 2A)
- PHOX2B (paired like homeobox 2B)
- VSX1 (visual system homeobox 1)
